Organism: Mus musculus
Source: Rat Genome Database disease ontology annotations
Evidence codes: IEP expression pattern; IMP mutant phenotype; ISO sequence orthology

Genes annotated directly (14):
- Aqp4 (aquaporin 4): ISO PMID:22157536 | disease progression, ISO PMID:23024849
- Capn1 (calpain 1): ISO from CTD PMID:23860028
- Cat (catalase): treatment, ISO PMID:18055782
- Ccr5 (C-C motif chemokine receptor 5): ISO PMID:11966770
- Cspg4 (chondroitin sulfate proteoglycan 4): IEP PMID:20151287
- Gstm1 (glutathione S-transferase, mu 1): ISO PMID:19286687
- Gstt1 (glutathione S-transferase, theta 1): susceptibility, ISO PMID:19286687
- H2-Ab1 (histocompatibility 2, class II antigen A, beta 1): susceptibility, ISO PMID:9006417
- H2-Eb1 (histocompatibility 2, class II antigen E beta): ISO PMID:22167100
- Mog (myelin oligodendrocyte glycoprotein): ISO PMID:22157536; ISO PMID:23860028
- Nefh (neurofilament, heavy polypeptide): ISO PMID:29085182 | severity, ISO PMID:15258226
- Plcg2 (phospholipase C, gamma 2): ISO from ClinVar PMID:25741868
- Pls1 (plastin 1 (I-isoform)): ISO from ClinVar
- Sod2 (superoxide dismutase 2, mitochondrial): IMP PMID:17251466; ISO PMID:17251466

Further genes annotated to more specific terms (34):
Apoh, C3, Camk2d, Ccl2, Cd59b, Chi3l1, Chia1, Chit1, Clu, Epo, Fgf2, Flt1, Gfap, Hgsnat, Hif1a, Hnf4a, Il21, Il6, Kdr, Mbp, Mir210, Mmp9, Ndp, Nefl, Nlrp3,
Nos3, Pten, Ptpn11, Pus7, S100b, Serpinf1, Tmem208, Vegfa, Vps13b

Disease: optic neuritis
An optic nerve disease that results in inflammation located in optic nerve which may cause a complete or partial loss of vision.
Identifier: DOID:1210
Synonyms: anterior optic neuritis; neuropapillitis; posterior optic neuritis
Parent terms: is a optic nerve disease
Child terms with annotated genes: autoimmune optic neuritis (1); optic papillitis (8); retinal edema (16); neuromyelitis optica (16)
